Organism: Homo sapiens
Source: Orphanet rare diseases and associated genes

Associated genes (2):
- GORAB (golgin, RAB6 interacting): disease-causing germline mutation(s), PMID:18997784
- PYCR1 (pyrroline-5-carboxylate reductase 1): disease-causing germline mutation(s), PMID:21204221 PMID:24035636

Disease: Geroderma osteodysplastica
Geroderma osteodysplastica (GO) is characterized by lax and wrinkled skin (especially on the dorsum of the hands and feet and abdomen), progeroid features, hip dislocation, joint laxity, severe short stature/dwarfism, severe osteoporosis, vertebral abnormalities and spontaneous fractures, and developmental delay and mild intellectual deficit.
Identifier: ORPHA:2078
Parent terms: is a Cutis laxa; is a Primary bone dysplasia with decreased bone density
